PMC4237867 F1
Homo sapiens, Enrichr library PFOCR Pathways 2023

Study: PMC4237867
Set type: genes read from a pathway figure of a published paper
Resource: https://pfocr.wikipathways.org/

Genes (14):
IRF3, MYD88, TBK1, TIRAP, TLR1, TLR2, TLR3, TLR4, TLR5, TLR6, TLR7, TLR8, TLR9, TRAF6
